Organism: Drosophila melanogaster
Source: FlyBase gene groups

Peroxiredoxins (PRXN) (13):
Prx4, CG12896, Gpxl, Prx3, Prx2, dj-1beta, DJ-1alpha, Prx6a, Prx5, Gtpx, Prx6b, Prx6c, Prx1

Unclassified peroxidases (PX-U) (2):
- glob1 (globin 1)
- Sesn (Sestrin)

Glutathione peroxidases (GPX) (15):
CG33177, CG33178, Clic, GstD1, GstD11, GstD2, GstD8, GstE10, GstE6, GstE7, GstS1, GstT1, GstT2, GstT3, Mgstl

Heme peroxidases (HPX) (10):
- cd (cardinal)
- CG10211 (uncharacterized protein)
- CG4009 (uncharacterized protein)
- CG42331 (uncharacterized protein)
- cysu (Curly Su)
- Duox (Dual oxidase)
- Irc (Immune-regulated catalase)
- Pxd (Peroxidase)
- Pxn (Peroxidasin)
- Pxt (Peroxinectin-like)

Catalases (CATA) (2):
Cat, CatB

Gene group: Peroxidases (PX)
Identifier: FBgg0001040
Parent terms: subgroup of Peroxide oxidoreductases (OXRPX)
Child terms with annotated genes: Peroxiredoxins (PRXN) (13); Unclassified peroxidases (PX-U) (2); Glutathione peroxidases (GPX) (15); Heme peroxidases (HPX) (10); Catalases (CATA) (2)
